# miR-384 (seed UUCCUAG)

Organism: Homo sapiens
Source: TargetScanHuman 8.0
Method: default predictions from seed matches in 3' UTRs; a lower score predicts stronger repression

Members: hsa-miR-384 AUUCCUAGAAAUUGUUCAUA

Cumulative weighted context++ score -0.4 or lower (16):
- TNFAIP1 (TNF alpha induced protein 1)
- SPART (spartin)
- NIF3L1 (NGG1 interacting factor 3 like 1)
- MSANTD3 (Myb/SANT DNA binding domain containing 3)
- C2orf15 (chromosome 2 open reading frame 15)
- GTF2B (general transcription factor IIB)
- TARS3 (threonyl-tRNA synthetase 3)
- SYTL2 (synaptotagmin like 2)
- ARK2N (arkadia (RNF111) N-terminal like PKA signaling regulator 2N)
- PTN (pleiotrophin)
- CHMP5 (charged multivesicular body protein 5)
- CISD1 (CDGSH iron sulfur domain 1)
- FAM135B (family with sequence similarity 135 member B)
- HDGF (heparin binding growth factor)
- HERPUD1 (homocysteine inducible ER protein with ubiquitin like domain 1)
- HDGFL1 (HDGF like 1)

Score from -0.4 to -0.2 (51):
PICALM, RHOBTB3, GPM6B, PPM1E, SGPL1, GTF2H3, RCAN2, CCN3, METAP2, MRPL42, GBA1, CDK6, GMEB1, BABAM2, SPATS2, EPC2, ESRRG, POU4F1, CFTR, ZFAND5, IARS2, HOXB2, FCAMR, SPATS2L, CCDC43,
SKA2, NKAIN2, PEX19, SH3BGRL2, RNF11, ZNF597, PTGES3L, GSTCD, SRSF9, LFNG, MCM10, NUP50, PRKX, ATP2C1, ZNF664, VAMP3, DYNLL2, GPR83, ACSL3, RNF166, FAM110B, BPGM, RFXAP, NUDCD2, TICAM2,
YY1

Score weaker than -0.2, or not scored (254):
AAK1, ABCG1, ACVR1, ACVR1B, ACVR2B, ADAMTS4, ADARB1, AGO1, AGO2, AGO3, AL626787.1, ALG14, ANP32E, AP5M1, AQR, ARID3A, ATF6, ATG7, BFAR, BTG1, BYSL, C14orf119, C3orf70, CA5B, CACUL1,
CADM1, CALCR, CAND1, CBX5, CCDC140, CCNT2, CD28, CD93, CDC5L, CDC73, CDKN2C, CEP57L1, CEP76, CLOCK, CNIH4, CNKSR3, CNNM2, CNTNAP5, COL17A1, CPD, CREB1, CREBZF, CSNK2A1, CTD-2228K2.5, CTDSPL2,
DARS1, DCTN5, DDI2, DOK6, DR1, DUSP3, EIF3H, ERBIN, ERVMER34-1, ESRP2, FAM168A, FANCM, FBLN7, FBXL7, FBXO11, FRK, FRRS1, FXR1, FZD5, GABRA4, GAN, GFRA2, GID8, GIPC2, GK5,
GNAI2, GPR65, GRK7, GRSF1, HAO1, HAVCR1, HMGA2-AS1, HNRNPA1, HNRNPD, HNRNPK, HOOK3, HSPA4, HSPA4L, HYCC1, IL1RAPL1, ING5, ISL2, ITGA11, KATNBL1, KCNMB4, KIF20B, KIF3B, KPNA4, KRAS, LCOR,
LDLRAD3, LIFR, LIMK1, LINC02875, LMTK2, LRRC40, LRRC4C, LSAMP, LUZP1, LYPD6, MAPK1, MARCHF3, MBD5, MDM4, MED1, MEIS1, MFAP3L, MLLT1, MMP15, MPRIP, MRE11, MRPL3, MSANTD4, MSH6, MTDH,
MYO1C, MYO6, MYORG, N4BP3, NAA50, NAV2, NFAT5, NLK, NSUN4, ONECUT3, ORAI2, OTUD7A, PARL, PDE4D, PGM2, PIGM, PIK3CA, PLRG1, PLSCR1, POMC, POT1, POU6F2, PPP1R3E, PRDM4, PREPL,
PRICKLE1, PRKACB, PRR12, RAB22A, RAP1A, RASAL2, RASD2, RASGRF1, RBBP5, RBIS, REM2, RGS3, RGS7BP, RGS9BP, RHBDL3, RHOBTB1, RIMS3, RIMS4, RNF214, RORB, RPF2, RPP14, SACK1F, SAMD12, SBF2,
SCAI, SEC14L2, SEC62, SENP1, SEPTIN3, SETD7, SFXN2, SGIP1, SH2B3, SH3BP5, SIX4, SLC16A1, SLC30A4, SLC35F1, SLC44A1, SLC7A11, SLC7A14, SLC8A1, SLC9A7, SMG1, SNIP1, SNRNP27, SP1, SPRED1, SRGAP3,
SSX2IP, ST13, ST8SIA3, STRN3, STX7, STXBP5L, SUGT1, SUV39H1, SV2C, SYNGAP1, SYT7, TAP2, TCEANC2, TENM1, TENT5C, TERF2, TET3, TGFBR2, THBS1, THSD4, THTPA, TIMP3, TMEM106A, TMEM167A, TMPPE,
TNFAIP8, TNFRSF13C, TNRC6C, TOR1AIP2, TOX4, TRAF3, TRIM44, TRMT10B, TRMT5, TSC1, TSC22D2, TUT4, UACA, UBAP1, UBE2E3, UBE2G1, ULK2, UNC5B, UNC5C, USP15, WDR7, YAF2, ZMAT4, ZNF189, ZNF2,
ZNF629, ZNF713, ZRANB1, ZSWIM6
